MT1E (Homo sapiens): relations recorded in MSigDB transcription factor motif sets

MT1E has its expression controlled by MTF1; MYOD1; REPIN1.